# PIKFYVE

Organism: Homo sapiens
Source: Harmonizome dataset KEA Substrates of Kinases
Set type: kinase
Association: substrate-kinase associations from low-throughput or high-throughput phosphoproteomics data
Measurement: association by data aggregation

phosphoinositide kinase, FYVE finger containing. Phosphorylated derivatives of phosphatidylinositol (PtdIns) regulate cytoskeletal functions, membrane trafficking, and receptor signaling by recruiting protein complexes to cell- and endosomal-membranes. Humans have multiple PtdIns proteins that differ by the degree and position of phosphorylation of the inositol ring. This gene encodes an enzyme (PIKfyve; also known as phosphatidylinositol-3-phosphate 5-kinase type III or PIPKIII) that phosphorylates the D-5 position in PtdIns and phosphatidylinositol-3-phosphate (PtdIns3P) to make PtdIns5P and PtdIns(3,5)biphosphate. The D-5 position also can be phosphorylated by type I PtdIns4P-5-kinases (PIP5Ks) that are encoded by distinct genes and preferentially phosphorylate D-4 phosphorylated PtdIns. In contrast, PIKfyve preferentially phosphorylates D-3 phosphorylated PtdIns. In addition to being a lipid kinase, PIKfyve also has protein kinase activity. PIKfyve regulates endomembrane homeostasis and plays a role in the biogenesis of endosome carrier vesicles from early endosomes. Mutations in this gene cause corneal fleck dystrophy (CFD); an autosomal dominant disorder characterized by numerous small white flecks present in all layers of the corneal stroma. Histologically, these flecks appear to be keratocytes distended with lipid and mucopolysaccharide filled intracytoplasmic vacuoles. Alternative splicing results in multiple transcript variants encoding distinct isoforms.[provided by RefSeq, May 2010] (NCBI Entrez Gene Database, 200576)

Genes (2):
- AKT1 (AKT serine/threonine kinase 1)
- RABEPK (Rab9 effector protein with kelch motifs)

Link: http://www.ncbi.nlm.nih.gov/gene/200576
